Set: increased regulatory t cell number
Species: Mus musculus (genes given as human orthologs)
Database: Harmonizome dataset MPO Gene-Phenotype Associations
Description: greater number of the specialized subpopulation of T cells that act to suppress activation of the immune system and thus maintain immune system homeostasis and prevent pathological self-reactivity (Mammalian Phenotype Ontology, MP_0004973)
Link: http://www.informatics.jax.org/searches/Phat.cgi?id=MP:0004973
Set type: phenotype
Association: gene-phenotype associations from phenotyping studies of knockout mice
Measurement: association by various assays depending on phenotype

Genes (17):
TGFB1 CTSV TXNIP PEX3 WDR37 FOXP3 CD247 SETD5 PDCD1 BCL2L11 PTPN22 LAIR1 SYTL1 CD5 IL2 PI16 KRAS
